GO term: general transcription initiation factor activity
Species: Saccharomyces cerevisiae S288C
Database: Gene Ontology annotations
Description: A molecular function required for core promoter activity that mediates the assembly of the RNA polymerase holoenzyme at promoter DNA to form the pre-initiation complex (PIC). General transcription factors (GTFs) bind to and open promoter DNA, initiate RNA synthesis and stimulate the escape of the polymerase from the promoter. Not all subunits of the general transcription factor are necessarily present at all promoters to initiate transcription. GTFs act at each promoter, although the exact subunit composition at individual promoters may vary.
Identifier: GO:0140223
Synonyms: basal transcription factor activity; general transcription factor activity; GTF activity
Parent terms: is a molecular_function
Child terms with annotated genes: RNA polymerase III general transcription initiation factor activity (7); RNA polymerase I general transcription initiation factor activity (7); RNA polymerase II general transcription initiation factor activity (23)
Aspect: molecular function
Evidence codes: IEA electronic annotation

Genes annotated directly (1):
- NCB2 (negative cofactor 2 transcription regulator complex subunit NCB2): enables, IEA

Further genes annotated to more specific terms (36):
SPT15, RRN10, TAF11, TAF5, RRN5, TFC4, TAF7, BRF1, TFB2, TAF1, TAF14, TFC3, RRN3, TOA2, TFC6, TAF6, TFA2, TAF4, SSL1, TFC7, SUA7, TAF9, TAF2, HOT1, RRN11,
TFB4, BDP1, RRN9, TAF8, BUR6, TAF10, TFG1, TAF13, TRI1, UAF30, TFC1
